Relations of Homo sapiens ZFPM2 in curated interaction databases, through Pathway Commons

ZFPM2 interacts with CTBP1 (IntAct/HPRD) [PMID 10438528, 35016035]; CTBP2 (BioGRID/HPRD) [PMID 10438528, 10801815]; DMWD (IntAct) [PMID 32814053]; DUSP23 (BioGRID) [PMID 27432908]; E2F6 (BioGRID) [PMID 23082233]; EGLN3 (IntAct/BioGRID) [PMID 26972000]; EP300 (HPRD) [PMID 15220332]; EZH2 (BioGRID) [PMID 27634302, 36517590]; FHIP1B (IntAct) [PMID 34882091]; FMR1 (IntAct/BioGRID) [PMID 21653829]; GATA1 (IntAct/BioGRID/HPRD) [PMID 10438528, 35140242]; GATA2 (IntAct/BioGRID) [PMID 35140242]; GATA3 (IntAct/BioGRID/HPRD) [PMID 14985365, 35140242]; GATA4 (BioGRID/HPRD) [PMID 9927675, 10801815, 18252717, 35182466]; GFAP (IntAct) [PMID 32814053]; HDAC1 (BioGRID) [PMID 18067919]; HDAC2 (BioGRID) [PMID 18067919]; IL32 (BioGRID) [PMID 25178676]; ITSN1 (BioGRID) [PMID 22558309]; LMNA (IntAct) [PMID 32814053]; MTA1 (BioGRID) [PMID 18067919]; MTA2 (BioGRID) [PMID 18067919]; MTA3 (BioGRID) [PMID 18067919]; PRPF3 (IntAct/BioGRID) [PMID 32296183]; RAD23A (BioGRID) [PMID 19292762].
ZFPM2 interacts with RBBP4 (BioGRID) [PMID 18067919]; RBBP7 (BioGRID) [PMID 18067919]; S100A2 (BioGRID) [PMID 33961781]; SOX7 (IntAct) [PMID 35016035]; SPRED1 (IntAct) [PMID 32814053]; STAT3 (BioGRID) [PMID 21988832]; UBQLN4 (IntAct/BioGRID/HPRD) [PMID 16713569].